Organism: Xenopus laevis
Source: Alliance of Genome Resources disease annotations (part 2 of 2)
Evidence codes: IEA electronic annotation

Associated genes, continued:
- kmt2d.L: marker via orthology, IEA based on KMT2D (Hsa)
- kmt2d.S: marker via orthology, IEA based on KMT2D (Hsa)
- kmt2e.L: marker via orthology, IEA based on KMT2E (Hsa)
- kmt2e.S: marker via orthology, IEA based on KMT2E (Hsa)
- krasl.L: implicated via orthology, IEA based on KRAS (Hsa)
- krasl.S: implicated via orthology, IEA based on KRAS (Hsa)
- ksr1.L: marker via orthology, IEA based on KSR1 (Hsa)
- ksr1.S: marker via orthology, IEA based on KSR1 (Hsa)
- l3mbtl1.S: marker via orthology, IEA based on L3MBTL1 (Hsa)
- lep.L: marker via orthology, IEA based on LEP (Hsa)
- lep.S: marker via orthology, IEA based on LEP (Hsa)
- letmd1.L: marker via orthology, IEA based on LETMD1 (Hsa)
- letmd1.S: marker via orthology, IEA based on LETMD1 (Hsa)
- lhcgr.S: implicated via orthology, IEA based on LHCGR (Hsa)
- lnpep.L: marker via orthology, IEA based on LNPEP (Hsa)
- lnpep.S: marker via orthology, IEA based on LNPEP (Hsa)
- lpar1.L: implicated via orthology, IEA based on LPAR1 (Hsa)
- lpar1.S: implicated via orthology, IEA based on LPAR1 (Hsa)
- lpar2.L: implicated via orthology, IEA based on LPAR2 (Hsa)
- lpar2.S: implicated via orthology, IEA based on LPAR2 (Hsa)
- lpar3.L: implicated via orthology, IEA based on LPAR3 (Hsa)
- lpar3.S: implicated via orthology, IEA based on LPAR3 (Hsa)
- lsp1.L (lymphocyte specific protein 1 L homeolog): implicated via orthology, IEA based on LSP1 (Hsa)
- lsp1.S (lymphocyte specific protein 1 S homeolog): implicated via orthology, IEA based on LSP1 (Hsa)
- lta.L: implicated via orthology, IEA based on LTA (Hsa)
- lta.S: implicated via orthology, IEA based on LTA (Hsa)
- manf.L: implicated via orthology, IEA based on MANF (Hsa)
- manf.S: implicated via orthology, IEA based on MANF (Hsa)
- map2k1.L: marker via orthology, IEA based on MAP2K1 (Hsa)
- map2k1.S (mitogen-activated protein kinase kinase 1 S homeolog): marker via orthology, IEA based on MAP2K1 (Hsa)
- map3k1.L: implicated via orthology, IEA based on MAP3K1 (Hsa) | marker via orthology, IEA based on MAP3K1 (Hsa)
- map3k1.S: implicated via orthology, IEA based on MAP3K1 (Hsa) | marker via orthology, IEA based on MAP3K1 (Hsa)
- map3k8.L: marker via orthology, IEA based on MAP3K8 (Hsa)
- map3k8.S (mitogen-activated protein kinase kinase kinase 8 S homeolog): marker via orthology, IEA based on MAP3K8 (Hsa)
- mapk1.L: marker via orthology, IEA based on MAPK1 (Hsa)
- mapk1.S: marker via orthology, IEA based on MAPK1 (Hsa)
- mapk15.L: marker via orthology, IEA based on MAPK15 (Hsa)
- mapt.L: marker via orthology, IEA based on MAPT (Hsa)
- mapt.S: marker via orthology, IEA based on MAPT (Hsa)
- mcph1.L: implicated via orthology, IEA based on MCPH1 (Hsa)
- mcph1.S: implicated via orthology, IEA based on MCPH1 (Hsa)
- mgmt.L: marker via orthology, IEA based on MGMT (Hsa) | implicated via orthology, IEA based on MGMT (Hsa)
- mgmt.S: implicated via orthology, IEA based on MGMT (Hsa) | marker via orthology, IEA based on MGMT (Hsa)
- mier3.L: marker via orthology, IEA based on MIER3 (Hsa) | implicated via orthology, IEA based on MIER3 (Hsa)
- mier3.S: implicated via orthology, IEA based on MIER3 (Hsa) | marker via orthology, IEA based on MIER3 (Hsa)
- mki67.L: marker via orthology, IEA based on MKI67 (Hsa) | implicated via orthology, IEA based on MKI67 (Hsa)
- mki67.S: marker via orthology, IEA based on MKI67 (Hsa) | implicated via orthology, IEA based on MKI67 (Hsa)
- mmp1.L: marker via orthology, IEA based on MMP1 (Hsa) | implicated via orthology, IEA based on MMP1 (Hsa)
- mmp1.S: marker via orthology, IEA based on MMP1 (Hsa) | implicated via orthology, IEA based on MMP1 (Hsa)
- mmp3.L: implicated via orthology, IEA based on MMP3 (Hsa)
- mmp8.L (matrix metallopeptidase 8 L homeolog): marker via orthology, IEA based on MMP8 (Hsa)
- mmp8.S: marker via orthology, IEA based on MMP8 (Hsa)
- msh2.L: implicated via orthology, IEA based on MSH2 (Hsa)
- myc.L: implicated via orthology, IEA based on MYC (Hsa)
- myc.S: implicated via orthology, IEA based on MYC (Hsa)
- myd88.L: marker via orthology, IEA based on MYD88 (Hsa)
- myd88.S: marker via orthology, IEA based on MYD88 (Hsa)
- nbn.L: marker via orthology, IEA based on NBN (Hsa) | implicated via orthology, IEA based on NBN (Hsa)
- ncoa3.L: implicated via orthology, IEA based on NCOA3 (Hsa)
- ncoa3.S: implicated via orthology, IEA based on NCOA3 (Hsa)
- ncoa6.L: implicated via orthology, IEA based on NCOA6 (Hsa)
- ncoa6.S: implicated via orthology, IEA based on NCOA6 (Hsa)
- ncor2.L: marker via orthology, IEA based on NCOR2 (Hsa)
- ncor2.S: marker via orthology, IEA based on NCOR2 (Hsa)
- nfkb1.L: implicated via orthology, IEA based on NFKB1 (Hsa)
- nfkb1.S (nuclear factor of kappa light polypeptide gene enhancer in B-cells 1 S homeolog): implicated via orthology, IEA based on NFKB1 (Hsa)
- nos3.L: implicated via orthology, IEA based on NOS3 (Hsa)
- nqo1.L: marker via orthology, IEA based on NQO1 (Hsa)
- nuf2.L: marker via orthology, IEA based on NUF2 (Hsa)
- nuf2.S: marker via orthology, IEA based on NUF2 (Hsa)
- ogg1.L: implicated via orthology, IEA based on OGG1 (Hsa)
- pak1.L: marker via orthology, IEA based on PAK1 (Hsa)
- pak1.S: marker via orthology, IEA based on PAK1 (Hsa)
- pdgfa.L: marker via orthology, IEA based on PDGFA (Hsa)
- pdgfa.S: marker via orthology, IEA based on PDGFA (Hsa)
- pdgfrb.S: marker via orthology, IEA based on PDGFRB (Hsa)
- phb1.L: implicated via orthology, IEA based on PHB1 (Hsa)
- phb1.S: implicated via orthology, IEA based on PHB1 (Hsa)
- pik3ca.L: implicated via orthology, IEA based on PIK3CA (Hsa)
- pik3ca.S: implicated via orthology, IEA based on PIK3CA (Hsa)
- plcg1.L: marker via orthology, IEA based on PLCG1 (Hsa)
- plcg1.S: marker via orthology, IEA based on PLCG1 (Hsa)
- plpp4.L: marker via orthology, IEA based on PLPP4 (Hsa)
- plpp4.S: marker via orthology, IEA based on PLPP4 (Hsa)
- pmepa1.L (prostate transmembrane protein, androgen induced 1 L homeolog): marker via orthology, IEA based on PMEPA1 (Hsa)
- pmepa1.S: marker via orthology, IEA based on PMEPA1 (Hsa)
- pms2.L: marker via orthology, IEA based on PMS2 (Hsa)
- ppm1d.L: implicated via orthology, IEA based on PPM1D (Hsa)
- ppm1d.S: implicated via orthology, IEA based on PPM1D (Hsa)
- ppp2r2b.L: implicated via orthology, IEA based on PPP2R2B (Hsa)
- ppp2r2b.S: implicated via orthology, IEA based on PPP2R2B (Hsa)
- prkaa1.L: implicated via orthology, IEA based on PRKAA1 (Hsa)
- psen2.L: implicated via orthology, IEA based on PSEN2 (Hsa)
- psen2.S: implicated via orthology, IEA based on PSEN2 (Hsa)
- pten.L (phosphatase and tensin homolog L homeolog): marker via orthology, IEA based on PTEN (Hsa) | implicated via orthology, IEA based on PTEN (Hsa)
- pten.S: implicated via orthology, IEA based on PTEN (Hsa) | marker via orthology, IEA based on PTEN (Hsa)
- ptges3.L (prostaglandin E synthase 3 L homeolog): marker via orthology, IEA based on PTGES3 (Hsa)
- ptges3.S (prostaglandin E synthase 3 S homeolog): marker via orthology, IEA based on PTGES3 (Hsa)
- ptgs1.S: marker via orthology, IEA based on PTGS1 (Hsa)
- ptk2b.L: implicated via orthology, IEA based on PTK2B (Hsa)
- ptk2b.S: implicated via orthology, IEA based on PTK2B (Hsa)
- ptpn13.L: implicated via orthology, IEA based on PTPN13 (Hsa)
- rac1.L (Rac family small GTPase 1 L homeolog): marker via orthology, IEA based on RAC1 (Hsa)
- rad51.L: marker via orthology, IEA based on RAD51 (Hsa) | implicated via orthology, IEA based on RAD51 (Hsa)
- rad51.S: implicated via orthology, IEA based on RAD51 (Hsa) | marker via orthology, IEA based on RAD51 (Hsa)
- rad54l.S: implicated via orthology, IEA based on RAD54L (Hsa)
- rassf1.L: implicated via orthology, IEA based on RASSF1 (Hsa)
- rassf1.S: implicated via orthology, IEA based on RASSF1 (Hsa)
- rb1cc1.L: implicated via orthology, IEA based on RB1CC1 (Hsa)
- rb1cc1.S: implicated via orthology, IEA based on RB1CC1 (Hsa)
- rel.L: marker via orthology, IEA based on REL (Hsa)
- rel.S: marker via orthology, IEA based on REL (Hsa)
- relb.L: marker via orthology, IEA based on RELB (Hsa)
- relb.S: marker via orthology, IEA based on RELB (Hsa)
- rerg.L: marker via orthology, IEA based on RERG (Hsa)
- rhoa.2.S: marker via orthology, IEA based on RHOA (Hsa)
- rhoa.L: marker via orthology, IEA based on RHOA (Hsa)
- rhoa.S: marker via orthology, IEA based on RHOA (Hsa)
- rhob.L: marker via orthology, IEA based on RHOB (Hsa)
- rhob.S (ras homolog family member B S homeolog): marker via orthology, IEA based on RHOB (Hsa)
- rhoc.L: marker via orthology, IEA based on RHOC (Hsa)
- rhoc.S: marker via orthology, IEA based on RHOC (Hsa)
- rnf20.L: implicated via orthology, IEA based on RNF20 (Hsa)
- runx2.L: marker via orthology, IEA based on RUNX2 (Hsa)
- runx2.S: marker via orthology, IEA based on RUNX2 (Hsa)
- runx3.L: implicated via orthology, IEA based on RUNX3 (Hsa)
- runx3.S: implicated via orthology, IEA based on RUNX3 (Hsa)
- serpine1.L: marker via orthology, IEA based on SERPINE1 (Hsa)
- serpine1.S: marker via orthology, IEA based on SERPINE1 (Hsa)
- setd5.L: marker via orthology, IEA based on SETD5 (Hsa)
- setd5.S: marker via orthology, IEA based on SETD5 (Hsa)
- shmt1.L: implicated via orthology, IEA based on SHMT1 (Hsa)
- six1.L: marker via orthology, IEA based on SIX1 (Hsa)
- six1.S: marker via orthology, IEA based on SIX1 (Hsa)
- skp2.L: marker via orthology, IEA based on SKP2 (Hsa)
- sncg.L: marker via orthology, IEA based on SNCG (Hsa)
- sncg.S: marker via orthology, IEA based on SNCG (Hsa)
- snw1.L: implicated via orthology, IEA based on SNW1 (Hsa)
- snw1.S: implicated via orthology, IEA based on SNW1 (Hsa)
- sod2.L: implicated via orthology, IEA based on SOD2 (Hsa)
- sod2.S: implicated via orthology, IEA based on SOD2 (Hsa)
- sox2.L: implicated via orthology, IEA based on SOX2 (Hsa)
- sox2.S: implicated via orthology, IEA based on SOX2 (Hsa)
- spint1.L: marker via orthology, IEA based on SPINT1 (Hsa)
- spint1.S: marker via orthology, IEA based on SPINT1 (Hsa)
- srsf5.L: marker via orthology, IEA based on SRSF5 (Hsa)
- srsf5.S (serine/arginine-rich splicing factor 5 S homeolog): marker via orthology, IEA based on SRSF5 (Hsa)
- stat1.L: marker via orthology, IEA based on STAT1 (Hsa)
- stat1.S: marker via orthology, IEA based on STAT1 (Hsa)
- stat3.L: implicated via orthology, IEA based on STAT3 (Hsa)
- sult1a1.S: implicated via orthology, IEA based on SULT1A1 (Hsa)
- sult1e1.L: implicated via orthology, IEA based on SULT1E1 (Hsa)
- tcf7l2.L: implicated via orthology, IEA based on TCF7L2 (Hsa)
- tcf7l2.S: implicated via orthology, IEA based on TCF7L2 (Hsa)
- terf1.L: marker via orthology, IEA based on TERF1 (Hsa)
- tes.L: marker via orthology, IEA based on TES (Hsa)
- tes.S: marker via orthology, IEA based on TES (Hsa)
- tet2.L: marker via orthology, IEA based on TET2 (Hsa)
- tet2.S: marker via orthology, IEA based on TET2 (Hsa)
- tgfb1.L: marker via orthology, IEA based on TGFB1 (Hsa) | implicated via orthology, IEA based on TGFB1 (Hsa)
- tgfb1.S (transforming growth factor beta 1 S homeolog): marker via orthology, IEA based on TGFB1 (Hsa) | implicated via orthology, IEA based on TGFB1 (Hsa)
- tgfb2.L: implicated via orthology, IEA based on TGFB2 (Hsa)
- tgfb2.S: implicated via orthology, IEA based on TGFB2 (Hsa)
- thra.L (thyroid hormone receptor alpha L homeolog): marker via orthology, IEA based on THRA (Hsa)
- thra.S: marker via orthology, IEA based on THRA (Hsa)
- thrb.L (thyroid hormone receptor, beta L homeolog): marker via orthology, IEA based on THRB (Hsa)
- thrb.S: marker via orthology, IEA based on THRB (Hsa)
- timp3.L: marker via orthology, IEA based on TIMP3 (Hsa)
- timp3.S (TIMP metallopeptidase inhibitor 3 S homeolog): marker via orthology, IEA based on TIMP3 (Hsa)
- tk1.L: marker via orthology, IEA based on TK1 (Hsa)
- tlr2.L: implicated via orthology, IEA based on TLR2 (Hsa)
- tlr2.S: implicated via orthology, IEA based on TLR2 (Hsa)
- tlr9.L: marker via orthology, IEA based on TLR9 (Hsa)
- tnf.L: marker via orthology, IEA based on TNF (Hsa) | implicated via orthology, IEA based on TNF (Hsa)
- tnf.S: marker via orthology, IEA based on TNF (Hsa) | implicated via orthology, IEA based on TNF (Hsa)
- tp53.L: implicated via orthology, IEA based on TP53 (Hsa)
- tp53.S (tumor protein p53 S homeolog): implicated via orthology, IEA based on TP53 (Hsa)
- tp73.L: implicated via orthology, IEA based on TP73 (Hsa)
- tp73.S (tumor protein p73 S homeolog): implicated via orthology, IEA based on TP73 (Hsa)
- tsc1.L: marker via orthology, IEA based on TSC1 (Hsa)
- tsc1.S: marker via orthology, IEA based on TSC1 (Hsa)
- tsc2.L (TSC complex subunit 2 L homeolog): marker via orthology, IEA based on TSC2 (Hsa)
- tsc2.S: marker via orthology, IEA based on TSC2 (Hsa)
- tsg101.L: implicated via orthology, IEA based on TSG101 (Hsa) | marker via orthology, IEA based on TSG101 (Hsa)
- tsg101.S: implicated via orthology, IEA based on TSG101 (Hsa) | marker via orthology, IEA based on TSG101 (Hsa)
- tut4.L: marker via orthology, IEA based on TUT4 (Hsa)
- tut4.S: marker via orthology, IEA based on TUT4 (Hsa)
- twist1.L: implicated via orthology, IEA based on TWIST1 (Hsa)
- twist1.S: implicated via orthology, IEA based on TWIST1 (Hsa)
- ubr5.L: implicated via orthology, IEA based on UBR5 (Hsa)
- ubr5.S: implicated via orthology, IEA based on UBR5 (Hsa)
- urod.L: marker via orthology, IEA based on UROD (Hsa)
- urod.S: marker via orthology, IEA based on UROD (Hsa)
- vdr.L: implicated via orthology, IEA based on VDR (Hsa)
- vdr.S (vitamin D receptor S homeolog): implicated via orthology, IEA based on VDR (Hsa)
- wif1.L (WNT inhibitory factor 1 L homeolog): implicated via orthology, IEA based on WIF1 (Hsa)
- wif1.S: implicated via orthology, IEA based on WIF1 (Hsa)
- wnt2.L: marker via orthology, IEA based on WNT2 (Hsa)
- wnt2.S: marker via orthology, IEA based on WNT2 (Hsa)
- wnt7b.L: marker via orthology, IEA based on WNT7B (Hsa)
- wnt7b.S: marker via orthology, IEA based on WNT7B (Hsa)
- wnt9a.L: marker via orthology, IEA based on WNT9A (Hsa)
- wnt9a.S: marker via orthology, IEA based on WNT9A (Hsa)
- wrap53.L: marker via orthology, IEA based on WRAP53 (Hsa)
- wrn.L: implicated via orthology, IEA based on WRN (Hsa)
- wt1.L: marker via orthology, IEA based on WT1 (Hsa)
- wt1.S: marker via orthology, IEA based on WT1 (Hsa)
- xiap.L: marker via orthology, IEA based on XIAP (Hsa)
- xiap.S: marker via orthology, IEA based on XIAP (Hsa)
- xpo5.S (exportin 5 S homeolog): implicated via orthology, IEA based on XPO5 (Hsa)
- xrcc3.L: implicated via orthology, IEA based on XRCC3 (Hsa)
- zfhx3.L (zinc finger homeobox 3 L homeolog): marker via orthology, IEA based on ZFHX3 (Hsa)
- zfhx3.S: marker via orthology, IEA based on ZFHX3 (Hsa)
- zfp36.L: marker via orthology, IEA based on ZFP36 (Hsa)
- zfp36.S: marker via orthology, IEA based on ZFP36 (Hsa)

Further genes annotated to more specific terms (238):
abce1.L, abce1.S, abcg2.L, abcg2.S, acod1.L, acod1.S, adgrb1.L, adgrb1.S, afdn.L, afdn.S, akr1c3.L, amacr.L, anxa1.2.L, anxa1.2.S, anxa1.3.L, anxa1.3.S, anxa1.L, anxa1.S, anxa2.L, anxa2.S, ar.L, arpc2.L, arpc2.S, atp7b.L, atp7b.S,
barhl1.L, barhl1.S, bcl2.L, bcl2.S, bcl2l10.L, bcl2l10.S, bin1.L, bin1.S, birc5.L, birc5.S, birc5l.L, birc5l.S, bnip3.L, bnip3.S, brms1.L, bsg.L, bsg.S, cadm1.L, cadm1.S, carm1.L, carm1.S, casp6.L, cat.2.L, cat.2.S, cat.3.L,
cat.3.S, cat.L, ccl5.L, ccl5.S, ccnd1.L, ccnd1.S, cd44.L, cd44.S, cd59.L, cd82.L, cd82.S, cd9.S, cdc25a.L, cdc25a.S, cdc25b.L, cdc25b.S, cdkn1a.L, cdkn1a.S, crkl.L, crkl.S, csnk1e.L, csnk1e.S, ctnna1.L, ctnna1.S, ctnnb1.L,
ctnnb1.S, cxcl12.L, cxcl12.S, cyp24a1.L, cyp24a1.S, dcn.L, dcn.S, dlg1.L, dlg1.S, ep300.L, ep300.S, erbb3.L, erbb3.S, erbb4.L, erbb4.S, ezh2.L, ezh2.S, fanci.L, faslg.L, faslg.S, fbxo11.L, fbxo11.S, fgd1.L, fgd1.S, fhit.L,
fhit.S, flt1.L, flt1.S, fosl1.L, fosl1.S, foxc1.L, foxc1.S, fzd2.L, fzd2.S, hdac1.L, hdac1.S, hif1a.L, hif1a.S, hoxb7.L, hoxb7.S, hsd17b1.L, igf2r.L, inha.L, inha.S, jup.L, jup.S, kdm6b.L, kdm6b.S, kiss1.S, kit.L,
kit.S, lzts1.L, lzts1.S, map2k4.L, map2k4.S, mast1.L, mast1.S, mdc1.L, met.L, met.S, mlh1.S, mmp13.S, mmp14.L, mmp14.S, mmp2.S, mmp9.2.L, mmp9.2.S, mmp9.S, mre11.L, msh6.L, mthfr.L, mthfr.S, mtus1.L, mtus1.S, ncoa1.L,
ncoa1.S, ncoa4.L, ncoa4.S, nefl.L, nefl.S, notch4.S, ntrk3.L, ntrk3.S, pak2.L, pak2.S, palb2.L, palb2.S, parl.L, pcna.L, pcna.S, pdgfra.L, pdgfra.S, pgr.L, pgr.S, plk1.L, plk1.S, plk3.L, plk3.S, plk4.L, plk4.S,
polh.S, prkca.L, prkca.S, prkci.L, prkci.S, prss8.L, prss8.S, ptges.L, ptges.S, ptgs2.L, ptgs2.S, ptk2.L, ptk2.S, ptprb.L, ptprb.S, rad50.L, rad50.S, rad51c.L, rad51d.L, rb1.S, rela.L, rela.S, rictor.L, rictor.S, rrm2.2.L,
rrm2.L, rtel1.L, slco1b3.L, slco1b3.S, smad2.L, smad2.S, socs1.L, socs1.S, socs2.L, socs2.S, socs3.L, socs3.S, socs3l.L, socs3l.S, sox4.L, sox4.S, src.L, src.S, srd5a1.S, srd5a2.L, srd5a2.S, st14.L, st14.S, stk11.L, stk11.S,
tert.L, thoc5.L, thoc5.S, timp2.L, timp2.S, top2a.L, tymp.L, vegfa.L, vegfa.S, vegfc.L, vegfc.S, xrcc1.L, xrcc1.S

Disease: breast cancer
An organ system cancer that originates in the mammary gland.
Identifier: DOID:1612
Synonyms: BRCATA; breast malignant neoplasms; breast malignant tumor; breast malignant tumors; cancer of breast; malignant neoplasm breast
Parent terms: is a organ system cancer; is a Breast Neoplasms
Child terms with annotated genes: female breast cancer (13); HER2 negative breast cancer (8); hormone receptor-positive breast cancer (6); hormone receptor-negative breast cancer (10); male breast cancer (3); breast sarcoma (6); breast carcinoma (330); hereditary breast ovarian cancer syndrome (6)
